Organism: Homo sapiens
Source: KEA3, KinomeScan library
Content: kinases bound by a drug in KINOMEscan assays

Kinases bound (195):
AAK1 ABL1 ABL2 ACVR1 ACVR1B ACVR2B ACVRL1 AMPK ANKK1 AURKA AURKB AURKC AXL BLK BMPR1A BMPR1B BMPR2 BMX BRAF BRSK1 BRSK2 BTK BUB1 CAMK1 CAMK1D
CAMK1G CDK13 CDK14 CDK15 CDK16 CDK17 CDK18 CDK19 CDK2 CDK3 CDK4 CDK5 CDK7 CDK8 CDK9 CDKL2 CDKL5 CHEK2 CIT CLK2 CLK3 COQ8A COQ8B CSF1R CSK
CSNK1A1L CSNK1E CSNK2A1 DAPK1 DAPK2 DAPK3 DCLK1 DCLK2 DCLK3 DDR1 DDR2 DSTYK DYRK1B EGFR EIF2AK1 EIF2AK4 EPHA1 EPHA3 EPHA8 EPHB6 ERBB2 ERBB3 ERN1 FGR FLT3
FLT4 FRK FYN GAK GSK3A HCK HIPK1 HIPK2 HIPK3 HIPK4 IKBKE ITK JAK1 JAK2 JAK3 KIT KKCC1 KPCD1 KPCD2 KPCD3 LATS1 LCK LIMK1 LIMK2 LYN
M3K2 MAP3K10 MAP3K11 MAP3K19 MAP3K20 MAP3K3 MAP3K4 MAP3K7 MAP3K9 MAPK10 MAPK7 MAPK8 MARK2 MARK4 MELK MET MINK1 MK12 MKNK1 MKNK2 MP2K1 MP2K2 MP2K4 MP2K5 NDR1
NEK1 NEK11 NEK2 NEK6 NEK7 NEK9 NLK NTRK1 NTRK2 NTRK3 PAK3 PAK4 PAK5 PFCDPK1 PFPK5 PGFRB PI42C PI4KB PIK3C2B PIK3C2G PIP5K1C PKNB PLK4 PTK6 RAF1
RET RIOK1 RIOK3 RIPK2 RPS6KA1 RPS6KA3 RPS6KB1 SGK1 SIK1 SIK2 SIK3 SLC12A7 SLK SRC SRMS SRPK1 STK10 STK16 STK24 STK25 STK26 STK3 STK33 STK36 STK38L
TAOK1 TAOK2 TEC TEK TESK1 TGFBR1 TGFBR2 TIE1 TNIK TNK1 TNK2 TNNI3K TTK TXK TYK2 ULK1 ULK2 ULK3 VGFR1 YES1

Set: Dabrafenib
